Organism: Homo sapiens
Source: Enrichr library Rare Diseases AutoRIF Gene Lists
Set type: genes associated with a disease
Resource: https://amp.pharm.mssm.edu/geneshot/

Genes (89):
- PPT1 (palmitoyl-protein thioesterase 1)
- GPI (glucose-6-phosphate isomerase)
- SIRT1 (sirtuin 1)
- PGC (progastricsin)
- ATP13A2 (ATPase cation transporting 13A2)
- MYC (MYC proto-oncogene, bHLH transcription factor)
- CTSD (cathepsin D)
- RPS6KA1 (ribosomal protein S6 kinase A1)
- CASP8 (caspase 8)
- MECP2 (methyl-CpG binding protein 2)
- SMPD1 (sphingomyelin phosphodiesterase 1)
- NR2E3 (nuclear receptor subfamily 2 group E member 3)
- VIT (vitrin)
- CLN3 (CLN3 lysosomal/endosomal transmembrane protein, battenin)
- BAD (BCL2 associated agonist of cell death)
- SLC1A3 (solute carrier family 1 member 3)
- CLN6 (CLN6 transmembrane ER protein)
- DNMT1 (DNA methyltransferase 1)
- PRKN (parkin RBR E3 ubiquitin protein ligase)
- VIM (vimentin)
- M6PR (mannose-6-phosphate receptor, cation dependent)
- CASP3 (caspase 3)
- MARS1 (methionyl-tRNA synthetase 1)
- PARP1 (poly(ADP-ribose) polymerase 1)
- SEMA3A (semaphorin 3A)
- SLC22A12 (solute carrier family 22 member 12)
- CCN1 (cellular communication network factor 1)
- CERS2 (ceramide synthase 2)
- CAST (calpastatin)
- PTP4A2 (protein tyrosine phosphatase 4A2)
- TPP1 (tripeptidyl peptidase 1)
- LAMP1 (lysosome associated membrane protein 1)
- TUB (TUB bipartite transcription factor)
- ZFYVE26 (zinc finger FYVE-type containing 26)
- CDC42 (cell division cycle 42)
- MITF (melanocyte inducing transcription factor)
- CERS6 (ceramide synthase 6)
- IGF2R (insulin like growth factor 2 receptor)
- BTG2 (BTG anti-proliferation factor 2)
- FOS (Fos proto-oncogene, AP-1 transcription factor subunit)
- SLC2A9 (solute carrier family 2 member 9)
- MIA (MIA SH3 domain containing)
- ABO (ABO, alpha 1-3-N-acetylgalactosaminyltransferase and alpha 1-3-galactosyltransferase)
- KIN (Kin17 DNA and RNA binding protein)
- REN (renin)
- ARF1 (ARF GTPase 1)
- SPG11 (SPG11 vesicle trafficking associated, spatacsin)
- KY (kyphoscoliosis peptidase)
- PTPRF (protein tyrosine phosphatase receptor type F)
- SLC1A2 (solute carrier family 1 member 2)
- RD3 (RD3 regulator of GUCY2D)
- NUCLEOLIN (nucleolin multifunctional protein)
- ERG (ETS transcription factor ERG)
- GRN (granulin precursor)
- FA2H (fatty acid 2-hydroxylase)
- EPM2A (EPM2A glucan phosphatase, laforin)
- RAB3IP (RAB3A interacting protein)
- BID (BH3 interacting domain death agonist)
- PRPH (peripherin)
- CASP9 (caspase 9)
- CD68 (CD68 molecule)
- SPG7 (SPG7 matrix AAA peptidase subunit, paraplegin)
- TRPM1 (transient receptor potential cation channel subfamily M member 1)
- ARC (activity regulated cytoskeleton associated protein)
- ARSG (arylsulfatase G)
- RPE65 (retinoid isomerohydrolase RPE65)
- ARHGAP21 (Rho GTPase activating protein 21)
- HES5 (hes family bHLH transcription factor 5)
- COMT (catechol-O-methyltransferase)
- CLN5 (CLN5 lysosomal BMP synthase)
- COL11A2 (collagen type XI alpha 2 chain)
- IGFBP3 (insulin like growth factor binding protein 3)
- GAN (gigaxonin)
- BTK (Bruton tyrosine kinase)
- CAP1 (cyclase associated actin cytoskeleton regulatory protein 1)
- CNTF (ciliary neurotrophic factor)
- NR4A1 (nuclear receptor subfamily 4 group A member 1)
- RPE (ribulose-5-phosphate-3-epimerase)
- TNF (tumor necrosis factor)
- AGA (aspartylglucosaminidase)
- DAP (death associated protein)
- NRL (neural retina leucine zipper)
- GFAP (glial fibrillary acidic protein)
- CHRNA7 (cholinergic receptor nicotinic alpha 7 subunit)
- CLN8 (CLN8 transmembrane ER and ERGIC protein)
- PDE6B (phosphodiesterase 6B)
- BCL2L1 (BCL2 like 1)
- CASP6 (caspase 6)
- MFSD8 (major facilitator superfamily domain containing 8)

Gene list: Ceroid lipofuscinosis neuronal 9
